microRNA set: GO0015421 oligopeptide transporting atpase activity
Species: Homo sapiens
Database: miEAA, miRWalk GO mature

microRNAs (9):
hsa-let-7b-5p hsa-miR-192-5p hsa-miR-210-3p hsa-miR-215-5p hsa-miR-24-3p hsa-miR-26a-5p hsa-miR-30a-5p hsa-miR-335-5p hsa-miR-346
